# ZNF214 (zinc finger protein 214)

Organism: Homo sapiens
Source: ChEA3 tissue library, lung
Content: genes co-expressed with the factor in samples of this tissue

Co-expressed genes (300):
ODAD4, DNAI3, RSPH4A, SPAG6, OSCP1, ODAD2, IFT80, AK8, CABCOCO1, CAPSL, CCDC181, C7orf57, ANKRD66, ZNF112, NEK11, CIMAP3, SAXO2, ZNF474, TTC21B, CFAP58, CNGA4, LRRC18, NEK10, SPATA18, LCA5,
TMEM232, WDR35, FAM216B, RIBC1, CFAP77, MICU3, APOBEC4, DRC1, CT62, MAP3K19, SNTN, EFCAB7, TEKT1, SPATS1, VWA3B, SPATA6, SEMA3C, CCDC39, STOML3, ARL6, LRP6, CFAP263, C6orf118, MAP4K3, LRRIQ1,
ZMYND10, RAB36, SPAG17, WDR38, PPOX, CNTN3, LRGUK, LRRC23, DNALI1, CIBAR2, CFAP61, DCDC2B, ODAD3, IQUB, CFAP43, SPAG8, LDLRAD1, ZBBX, DNAI1, PREPL, CFAP52, MS4A8, ZSCAN23, OCA2, CFAP206,
ROPN1L, USP51, DNAI7, HIGD2B, DNAI2, LZTFL1, DIO1, STOX1, TEX26, TMEM231, C11orf16, FANK1, WDR49, PACRG, LRRC71, RSPH1, OMG, MARCHF10, CIMIP1, ADGRG6, SS18, NME5, C1orf87, B9D1, IFT88,
GPR162, CFAP91, TSGA10, SKIC3, TSNAXIP1, PCSK4, MDH1B, STAG1, MORN5, GFM2, LRRC46, ARMC2, H2BC13, CFAP90, CATSPERD, C21orf58, CCDC33, ZNF627, CDHR3, NHLRC4, CFAP57, PLEKHG7, CCDC74B, MIPEP, EFCAB10,
RP11-467J12.4, SLC44A4, CIMAP1B, CFAP53, CFAP276, STK36, CCDC78, DYNC2H1, ZDHHC1, PKN2, ULK4, PIBF1, AKAP14, CCDC146, SMAD5, ERICH5, CALR3, ERICH3, LNP1, PLEKHS1, CIMIP6, SERPINI2, CCDC190, IFT70B, ENO4,
NSUN7, CAPS, CCDC17, CFAP126, UBXN10, MROH9, COL21A1, EXOC6B, CCDC71, TPPP3, CEP83, BRD8, C19orf81, CHST10, DRC3, DNAAF19, SPEF1, ARHGEF33, IFT172, C1QTNF8, RAD51AP1, HECTD2, DRC2, CFAP70, SPECC1L,
MINDY4, RTTN, CCDC121, VAX2, WFDC6, MNS1, TNFRSF19, FOXJ1, RP11-109L13.5, CFAP210, CHUK, EFHB, RPRD1A, WNT2, POLR2B, ALOX15, SPMIP6, MAP6, TSPAN1, TP53BP1, RP11-474G23.1, LRPPRC, MELK, RBM15, CCDC191,
LARS2, TUBA4B, CEP290, DZIP1L, DCUN1D4, DYDC2, CCDC60, OR10AE3P, SMARCAD1, AC005307.3, H3C8, EXTL2, TEKT2, KIF4B, CFAP119, TRIM37, ACAD9, SPMAP2L, PPP4R4, CFAP65, ECT2L, PPP6R3, EXOC1, APPL2, GSTA2,
CCDC74A, H2BC18, METTL1, EVC2, WDR70, CTD-2139B15.1, CYP2F1, RP11-49P4.7, IFT74, NUP133, KIF27, ZFYVE9, RP11-540D14.8, CTB-60B18.22, PITX3, MPDZ, ZKSCAN2, DPY19L4, RBM39, DDX12P, AC026348.1, DNAH12, PSMD1, VIM, DNAJA1,
CHST9, H2AC11, AC006538.4, AC006486.9, APPBP2, HYDIN, KCNK15, VSIG8, H2BC7, GAS2L2, RP11-195F19.5, SPTAN1, CFAP73, DYNC1I2, COPG2, MAPK10, CLXN, RP11-96L14.8, UNCX, LRRC40, PLPPR4, MORN1, C22orf15, PRSS12, DCAF8,
ASCL5, DNAH6, LOC102723475, CDCA2, DHX37, SOCS6, TIGD6, PTCD3, CDK20, HSPD1P21, NLRP14, CIPC, ZNRF2P3, CCDC138, ZNF473, H2BC4, WRAP53, HAPLN2, CRH, NUP43, FAT4, UBTD2, BBS10, VWA3A, AK7
